Dexbrompheniramine H1-Antihistamine Action
Rattus norvegicus, PathWhiz, Enrichment Map gene sets

Identifier: PW058503
Note: members projected from human orthologs

Genes (7):
- Gnaq (G protein subunit alpha q)
- Gnb1 (G protein subunit beta 1)
- Hrh1 (histamine receptor H 1)
- Itpr1 (inositol 1,4,5-trisphosphate receptor, type 1)
- Nfkb1 (nuclear factor kappa B subunit 1)
- Plcb1 (phospholipase C beta 1)
- Prkcb (protein kinase C, beta)
